Organism: Mus musculus
Source: MSigDB 2026.2.Mm, GO biological process

Members (6):
- Brca1 (breast cancer 1, early onset)
- Casp9 (caspase 9)
- Cdh1 (cadherin 1)
- Ctnna1 (catenin alpha 1)
- Ctnnb1 (catenin beta 1)
- Jup (junction plakoglobin)

Set: GOBP_RESPONSE_TO_INDOLE_3_METHANOL
response to indole-3-methanol
Exact source: GO:0071680
